Dacinostat
Homo sapiens, DSigDB

Evidence: ChEMBL activity

Targets (1):
- HDAC4 (histone deacetylase 4)
